Disease: Charcot-Marie-Tooth disease type 4J
Species: Rattus norvegicus
Database: Alliance of Genome Resources disease annotations
Description: A Charcot-Marie-Tooth disease type 4 that has material basis in compound heterozygous mutations in the FIG4 gene on chromosome 6q21.
Identifier: DOID:0110184
Synonyms: autosomal recessive Charcot-Marie-Tooth disease type 4J; Charcot-Marie-Tooth disease, demyelinating, type 4J; CMT4J
Parent terms: is a Charcot-Marie-Tooth disease type 4; is a autosomal recessive disease
Evidence codes: IEA electronic annotation

Associated genes (1):
- Fig4 (FIG4 phosphoinositide 5-phosphatase): implicated via orthology, IEA based on FIG4 (Dme), FIG4 (Hsa), FIG4 (Sce), Fig4 (Mmu)
